proton-dependent oligopeptide secondary active transmembrane transporter activity
Gallus gallus, Gene Ontology annotations

Enables the transfer of a oligopeptide from one side of a membrane to the other, up its concentration gradient. The transporter binds the solute and undergoes a series of conformational changes. Transport works equally well in either direction and is driven by proton movement.

Identifier: GO:0005427
Synonyms: proton-dependent oligopeptide transporter activity
Parent terms: is a secondary active transmembrane transporter activity
Aspect: molecular function
Evidence codes: IEA electronic annotation

Genes annotated directly (1):
- CDH17 (cadherin 17): enables, IEA
